GO term: hexose metabolic process
Species: Macaca mulatta
Database: Gene Ontology annotations
Description: The chemical reactions and pathways involving a hexose, any monosaccharide with a chain of six carbon atoms in the molecule.
Identifier: GO:0019318
Synonyms: hexose metabolism
Parent terms: is a monosaccharide metabolic process
Child terms with annotated genes: fructose metabolic process (10); fucose metabolic process (4); glucose metabolic process (56); galactose metabolic process (11); mannose metabolic process (8); hexose biosynthetic process (36); hexose catabolic process (22)
Aspect: biological process
Evidence codes: IEA electronic annotation

Genes annotated directly: involved in, IEA (7):
FBP2, GALM, GCK, HK1, HK2, HK3, HKDC1

Further genes annotated to more specific terms (77):
FUOM FBN1 SLC37A4 HSD17B14 PC GLB1L3 SLC25A11 GOT1 ALDOC ENO3 G6PC3 ENO1 FBN2 GDPGP1 LRP5 A0A5F8A479 PGK2 DCXR A0A5F8ATV9 PFKM G6PD LOC694593 CRY1 GALT OAS1
ADPGK PCK2 GALK2 pgi SORD G6PC2 SLC25A13 TPI1 TKFC MDH2 EMILIN1 ALDOB MAN2B1 KCNQ1 MAN2B2 CHST15 GALE KHK FBP1 TFAP2B PGK1 PPARGC1A PMM2 CHST1 MAN2C1
CRTC2 H6PD GALK1 ALDOA MAN2A2 GPI FUCA1 GLB1 IL11RA AKR1B1 APOD RBP4 MPI PMM1 GAPDH ENO2 GAPDHS GLB1L G6PC1 GLB1L2 ADIPOQ LOC704249 MAN2A1 PCK1 BRAT1
FUCA2 PGAM2
